Organism: Homo sapiens
Source: Harmonizome dataset HMDB Metabolites of Enzymes
Set type: metabolite
Association: protein-metabolite associations by manual literature curation
Measurement: association by literature curation

Genes (34):
APOA1, APOA4, APOA5, APOB, APOC3, APOE, CD36, CEL, CES1, CETP, CPT1A, CPT1B, CPT2, DGAT1, DGAT2, LIPA, LIPC, LIPE, LIPF, LIPG, LPL, MGLL, MOGAT1, MOGAT2, MOGAT3,
MTTP, P4HB, PLB1, PNLIP, PNLIPRP1, PNLIPRP2, PNPLA3, PNPLA4, SLC27A1

Gene set: TG(18:3(9Z,12Z,15Z)/18:3(6Z,9Z,12Z)/22:5(7Z,10Z,13Z,16Z,19Z))
Link: http://www.hmdb.ca/metabolites/HMDB55264
